Organism: Homo sapiens
Source: ChEA3 tissue library, circulatory
Content: genes co-expressed with the factor in samples of this tissue

Co-expressed genes (300):
ANKS4B, SDK2, PCDHGA8, CYP1A2, VWA5B1, FRRS1L, PLA2G4D, CDC20B, RP11-231P20.2, RP11-111M22.2, ABHD18, CAMK2B, TMEM266, WDR31, TMC4, DENND2C, LRRC74B, GIPR, FZD3, AP003068.18, AC010287.1, KCNA7, ZNF835, ANK3, RSKR,
HOGA1, MROH7-TTC4, NCAM1, BSND, PLA2G2D, NPFFR1, RP5-1198O20.5, ZNF382, TOGARAM2, GPLD1, RP4-701O16.5, MEIOC, RIC3, PCDHA9, RPL21P135, C10orf67, TTYH1, OPRD1, AC006466.5, MARVELD3, CA5A, TRIM72, FUT9, NANOG, ADRB1,
TCF23, GSTO2, CYP3A5, BNIPL, RPSAP36, ZNF385C, PGBD4, ATP1B2, PHACTR1, MAS1, ESR2, ZNF665, CYP4F8, C1orf167, EFCAB10, MOGAT3, RP11-34P1.1, AC000367.1, SLC4A5, GCNT3, AC110926.4, ZBTB8B, CDH7, RP11-58E21.1, ACVR2B,
FOXL2NB, C16orf54, UQCRHL, AGXT, RP11-586D19.1, C12orf60, KIF6, SEC14L6, RP11-484L7.1, STAC2, LILRA2, CTCFL, TMEM33, PROM1, GPM6B, WDR93, CA6, GREB1, TRAPPC2, ZNF556, ARK2N, BCL2L14, ZFAND4, ASB18, MDS2,
TMEM41B, AC007040.11, KLHL33, SLC22A5, GVQW1, PTGES3L, RNF157, RP11-404K5.3, PPM1K, WDR97, MRLN, RP11-762H8.2, RP11-10O17.1, CTC-281F24.3, SLC15A1, SRARP, ZNF540, NUBPL, CHST12, KLK11, EFCAB11, RP5-994D16.11, PCDHGB8P, FAM227A, ZNF713,
FBXO48, COL19A1, CDKL1, MTPAP, PXYLP1, ZNF273, IBA57, HYKK, OR5AN2P, MCF2L2, FBXO27, PRAM1, CA14, ST8SIA1, MYO15A, ADGRD2, CFAP68, VENTX, EIF4E, EML6, CNR2, TFAP4, NR6A1, ANKRD45, ZBP1,
CCDC162P, CYP3A43, RP11-503N18.5, GABRG3, RP11-362F19.2, MYO18A, ZNF169, ADGRF1, RP11-232D9.4, CRX, SEPTIN14, CHDH, YWHAQP5, MACC1, CEP43, ZNF662, ADCYAP1R1, CCDC38, MTCO1P25, RP11-382D8.5, ECT2L, CTD-2521M24.4, MTCO3P31, ZNF660, LUZP2,
DUSP28, PRELID3A, C9orf153, GSDMA, LIN28A, SLC25A45, KCNJ14, PTCHD1, BCORP1, MOBP, CTSW, TRMT9B, ABHD1, SLC36A2, KBTBD12, CCNB3P1, SMYD4, DUSP19, AICDA, CRPPA, MINAR2, SPATA17, SCIN, KCNH6, ZNF284,
FAM186A, ZNF493, ALG14, AZU1, ZNF268, SAG, NOS2P3, SLC16A12, CFAP251, IZUMO1, AC016712.1, CHST5, ZNF969P, CTC-479C5.12, RP11-643G16.4, ILDR2, UBE2D4, GPN3P1, SAR1B, RP11-286N22.8, RP11-1081K18.1, ZNF345, ZNF121, NEK5, DPY19L1P1,
ZKSCAN3, L3MBTL4, C1QTNF2, SEC14L5, PRDM7, DEPDC4, CNNM2, XRRA1, OLA1P2, GAN, RPL7P40, TSLIG3C, HCAR1, SCN2B, PATJ, KLHL34, EFNA5, CFAP97D1, A1BG, KCNG4, BACH2, ZNF674, RHBG, ZNF462, TMEM116,
SPPL2A, EYA1, MS4A10, MAP3K13, ZNF716, SLC24A4, FGF12, ZNF492, AC010886.2, ETFBKMT, POU2F3, RP11-307A17.2, ZNF566, TMPRSS11B, PCDHB13, LINC03042, NT5DC3, PCBD2, CLEC3A, THRB, RP11-1016B18.1, RPL7P41, RHD, OR4A17P, RP11-15G8.1,
SLC3A1, PHACTR3, PLEKHD1, CADM1, HMGB3P16, TMEM68, EIF3EP2, RP11-570L14.1, INAVA, ERBB3, FAM153CP, VDAC1P8, LILRA5, PCDHB1, CTB-159G17.3, TTPA, SLC14A2, KIR3DX1, FFAR2, CYP4F3, NAPG, PER2, SPIB, FAM76A, MLANA

Transcription factor: ZNF208 (zinc finger protein 208)
